Organism: Mus musculus
Source: Alliance of Genome Resources curated wild-type expression
Aspect: anatomical structure

Genes expressed here (1):
- Fgf10 (fibroblast growth factor 10): (TS22, RNA in situ) PMID:27590203

Structure: maxillary sinus gland primordium mesenchyme
Identifier: EMAPA:38111
Parent terms: part of maxillary sinus gland primordium; part of maxillary sinus mesenchyme
